# Breast (part 1 of 4)

Organism: Homo sapiens
Source: Enrichr library Jensen TISSUES
Set type: genes or proteins expressed in a tissue or cell type
Resource: http://tissues.jensenlab.org/

Genes (12064):
61E3, A-575C2, A1CF, A2A3Q1, A2BGT6, A4D104, A4D1Z2, A4D251, A4GALT, A8MUH5, AAAS, AACS, AADACL4, AADAT, AAGAB, AAK1, AAMDC, AAMP, AANAT, AARD, AARS1, AARS2, AASDH, AASDHPPT, AASS,
AATF, ABAT, ABCA1, ABCA10, ABCA12, ABCA13, ABCA2, ABCA3, ABCA5, ABCA7, ABCA9, ABCB10, ABCB4, ABCB5, ABCB7, ABCB8, ABCB9, ABCC10, ABCC11, ABCC2, ABCC3, ABCC4, ABCC8, ABCC9, ABCD2,
ABCD3, ABCE1, ABCF2, ABCF3, ABCG1, ABCG4, ABCG8, ABHD1, ABHD10, ABHD11, ABHD12B, ABHD13, ABHD14B, ABHD17C, ABHD18, ABHD2, ABHD3, ABHD4, ABHD5, ABHD6, ABHD8, ABI1, ABI3BP, ABITRAM, ABL1,
ABL2, ABLIM1, ABLIM2, ABLIM3, ABR, ABRA, ABRACL, ABRAXAS2, ABTB1, ABTB2, AC002321, AC026703, AC092811, ACAA1, ACAA2, ACACA, ACACB, ACAD8, ACAD9, ACADL, ACADM, ACADS, ACADSB, ACADVL, ACAP1,
ACAP2, ACAT1, ACAT2, ACBD3, ACBD4, ACBD5, ACBD6, ACCS, ACD, ACE, ACER1, ACER2, ACHE, ACIN1, ACKR2, ACKR3, ACLY, ACO1, ACO2, ACOD1, ACOT1, ACOT12, ACOT13, ACOT2, ACOT6,
ACOT8, ACOT9, ACOX1, ACOX2, ACOX3, ACOXL, ACP1, ACP6, ACSBG1, ACSBG2, ACSF3, ACSL1, ACSL3, ACSL4, ACSL5, ACSM3, ACSM4, ACSM5, ACSM6, ACSS1, ACSS2, ACSS3, ACTA1, ACTA2, ACTB,
ACTBL2, ACTC1, ACTG1, ACTG2, ACTL6A, ACTL7A, ACTL8, ACTL9, ACTMAP, ACTN1, ACTN2, ACTN4, ACTR10, ACTR1A, ACTR2, ACTR3, ACTR3B, ACTR5, ACTR6, ACTRT2, ACVR1, ACVR1B, ACVR1C, ACVR2A, ACVR2B,
ACYP1, ACYP2, ADA, ADAD1, ADAM10, ADAM15, ADAM17, ADAM22, ADAM23, ADAM29, ADAM30, ADAM7, ADAM8, ADAM9, ADAMDEC1, ADAMTS10, ADAMTS12, ADAMTS13, ADAMTS14, ADAMTS15, ADAMTS18, ADAMTS2, ADAMTS20, ADAMTS3, ADAMTS4,
ADAMTS5, ADAMTS6, ADAMTS7, ADAMTS9, ADAMTSL2, ADAMTSL3, ADAMTSL4, ADAMTSL5, ADAR, ADARB1, ADARB2, ADAT1, ADAT2, ADAT3, ADCK1, ADCK2, ADCK5, ADCY1, ADCY2, ADCY3, ADCY4, ADCY5, ADCY6, ADCY7, ADCY8,
ADCY9, ADD1, ADD2, ADD3, ADGRA3, ADGRB1, ADGRB3, ADGRD1, ADGRF2P, ADGRF3, ADGRF4, ADGRG1, ADGRG2, ADGRG3, ADGRG4, ADGRG5, ADGRG6, ADGRG7, ADGRL1, ADGRL3, ADGRL4, ADH1A, ADH1B, ADH5, ADH7,
ADI1, ADIG, ADIPOQ, ADIRF, ADK, ADM2, ADNP, ADO, ADORA3, ADPGK, ADPRH, ADPRM, ADPRS, ADRB2, ADRM1, ADSL, ADSS2, ADTRP, AEBP2, AEN, AFAP1, AFAP1L1, AFAP1L2, AFDN, AFF2,
AFF3, AFF4, AFG1L, AFG2A, AFG2B, AFG3L2, AFMID, AFP, AFTPH, AGA, AGAP1, AGAP2, AGAP4, AGAP5, AGAP6, AGAP7P, AGBL1, AGBL2, AGBL3, AGBL4, AGBL5, AGFG1, AGFG2, AGGF1, AGK,
AGL, AGMO, AGO2, AGPAT2, AGPAT4, AGPAT5, AGPS, AGR2, AGR3, AGRN, AGRP, AGT, AGTPBP1, AGTR1, AGTR2, AGTRAP, AHCTF1, AHCY, AHCYL1, AHDC1, AHI1, AHNAK, AHNAK2, AHR, AHSA1,
AHSA2P, AHSG, AIDA, AIF1L, AIFM1, AIFM3, AIM2, AIMP1, AIMP2, AIP, AIRE, AIRIM, AJAP1, AJM1, AJUBA, AK2, AK4, AK5, AK7, AK8, AK9, AKAP1, AKAP10, AKAP11, AKAP12,
AKAP13, AKAP17A, AKAP19, AKAP6, AKAP7, AKAP8, AKAP8L, AKAP9, AKIRIN1, AKNAD1, AKR1A1, AKR1B1, AKR1C1, AKR1C2, AKR1C3, AKR1E2, AKR7A2, AKT1, AKT1S1, AKT2, AKT3, AKTIP, AL137798, AL354898, AL592170,
ALAD, ALAS1, ALB, ALCAM, ALDH16A1, ALDH1A1, ALDH1A2, ALDH1A3, ALDH1B1, ALDH1L1, ALDH1L2, ALDH3A2, ALDH3B2, ALDH4A1, ALDH5A1, ALDH6A1, ALDH7A1, ALDH8A1, ALDH9A1, ALDOA, ALDOC, ALG1, ALG10, ALG10B, ALG12,
ALG13, ALG1L1P, ALG2, ALG3, ALG5, ALG8, ALG9, ALK, ALKAL1, ALKBH1, ALKBH2, ALKBH3, ALKBH4, ALKBH5, ALKBH7, ALKBH8, ALLC, ALMS1, ALOX12, ALOX15, ALOX5, ALOXE3, ALPK1, ALPK2, ALPK3,
ALPL, ALS2, ALS2CL, ALX1, ALYREF, AMBP, AMBRA1, AMD1, AMDHD1, AMDHD2, AMELX, AMELY, AMER3, AMFR, AMH, AMIGO1, AMIGO2, AMMECR1, AMN, AMOTL1, AMPD1, AMPD2, AMPD3, AMPH, AMT,
AMTN, AMZ1, AMZ2, ANAPC1, ANAPC10, ANAPC11, ANAPC13, ANAPC15, ANAPC16, ANAPC2, ANAPC4, ANAPC5, ANAPC7, ANGEL2, ANGPT1, ANGPT4, ANGPTL2, ANGPTL4, ANGPTL5, ANGPTL6, ANHX, ANK3, ANKAR, ANKEF1, ANKFN1,
ANKFY1, ANKIB1, ANKRD10, ANKRD11, ANKRD12, ANKRD13A, ANKRD13C-DT, ANKRD13D, ANKRD16, ANKRD17, ANKRD18A, ANKRD18B, ANKRD2, ANKRD20A2P, ANKRD20A4P, ANKRD23, ANKRD24, ANKRD26, ANKRD27, ANKRD29, ANKRD30A, ANKRD30B, ANKRD31, ANKRD33, ANKRD33B,
ANKRD34A, ANKRD34B, ANKRD34C, ANKRD37, ANKRD39, ANKRD40, ANKRD46, ANKRD49, ANKRD50, ANKRD55, ANKRD6, ANKRD61, ANKRD62, ANKRD7, ANKS1A, ANKS1B, ANKS3, ANKS4B, ANKS6, ANKUB1, ANKZF1, ANLN, ANO1, ANO10, ANO2,
ANO3, ANO6, ANO9, ANP32A, ANP32E, ANPEP, ANTKMT, ANXA1, ANXA10, ANXA11, ANXA13, ANXA2, ANXA3, ANXA4, ANXA5, ANXA6, ANXA7, ANXA9, AOAH, AOC1, AOC3, AOX1, AP1AR, AP1G1, AP1G2,
AP1M1, AP1S1, AP1S2, AP2A1, AP2A2, AP2B1, AP2M1, AP3B1, AP3B2, AP3M2, AP4B1, AP4E1, AP4S1, AP5M1, AP5S1, APAF1, APBA1, APBA2, APBA3, APBB1, APBB1IP, APBB2, APBB3, APC, APCDD1,
APEH, APEX1, APH1A, API5, APIP, APLF, APLP1, APLP2, APMAP, APOA4, APOBEC3A, APOBEC3C, APOBEC3D, APOBR, APOC1, APOC2, APOD, APOE, APOH, APOL2, APOL5, APOL6, APOLD1, APOO, APOOL,
APP, APPL1, APPL2, APRT, APTX, AQP1, AQP11, AQP3, AQP4, AQP5, AQP7, AQP8, AR, ARAP1, ARB2A, ARC, ARCN1, AREG, ARF1, ARF6, ARFGAP1, ARFGAP2, ARFGAP3, ARFGEF1, ARFGEF2,
ARFGEF3, ARFIP1, ARFIP2, ARFRP1, ARG1, ARGFX, ARGLU1, ARHGAP1, ARHGAP10, ARHGAP11A, ARHGAP12, ARHGAP15, ARHGAP17, ARHGAP18, ARHGAP20, ARHGAP21, ARHGAP22, ARHGAP23, ARHGAP24, ARHGAP25, ARHGAP26, ARHGAP28, ARHGAP31, ARHGAP32, ARHGAP33,
ARHGAP35, ARHGAP39, ARHGAP40, ARHGAP42, ARHGAP44, ARHGAP5, ARHGAP6, ARHGDIA, ARHGDIB, ARHGDIG, ARHGEF1, ARHGEF10, ARHGEF10L, ARHGEF11, ARHGEF12, ARHGEF15, ARHGEF16, ARHGEF17, ARHGEF18, ARHGEF26, ARHGEF28, ARHGEF3, ARHGEF33, ARHGEF35, ARHGEF38,
ARHGEF39, ARHGEF40, ARHGEF5, ARHGEF6, ARHGEF7, ARID1A, ARID1B, ARID3A, ARID5A, ARID5B, ARIH1, ARK2C, ARK2N, ARL1, ARL10, ARL11, ARL13A, ARL13B, ARL14, ARL14EP, ARL16, ARL2, ARL2BP, ARL3, ARL4C,
ARL5A, ARL5B, ARL6, ARL6IP1, ARL6IP4, ARL6IP5, ARL6IP6, ARL8A, ARL8B, ARLN, ARMC1, ARMC10, ARMC2, ARMC3, ARMC5, ARMC6, ARMC8, ARMC9, ARMCX1, ARMCX2, ARMCX3, ARMCX4, ARMCX5, ARMCX6, ARMH1,
ARMH3, ARMH4, ARNT, ARNT2, ARPC2, ARPC3, ARPC5, ARPC5L, ARPIN, ARRB1, ARRDC1-AS1, ARRDC4, ARSA, ARSB, ARSD, ARSF, ARSJ, ARSK, ART1, ART4, ARVCF, AS3MT, ASAH1, ASAP1, ASAP2,
ASB10, ASB12, ASB13, ASB15, ASB2, ASB5, ASB6, ASB7, ASB8, ASB9, ASCC1, ASCC2, ASCC3, ASCL3, ASCL4, ASH2L, ASIC2, ASIC3, ASIC4, ASIP, ASMTL, ASNSD1, ASPA, ASPDH, ASPH,
ASPHD1, ASPM, ASPN, ASPSCR1, ASRGL1, ASS1, ASTE1, ASTL, ASTN2, ASXL3, ATAD1, ATAD2, ATAD2B, ATAD3A, ATAD3B, ATE1, ATF1, ATF2, ATF3, ATF4, ATF5, ATF6, ATF7, ATF7IP, ATF7IP2,
ATG10, ATG101, ATG12, ATG14, ATG2B, ATG3, ATG4A, ATG4B, ATG4C, ATG5, ATG7, ATG9A, ATIC, ATL1, ATM, ATN1, ATOH7, ATOSA, ATOSB, ATP10A, ATP10D, ATP11AUN, ATP11B, ATP13A1, ATP13A2,
ATP13A3, ATP13A4, ATP13A5, ATP1A1, ATP1A4, ATP1B1, ATP1B3, ATP1B4, ATP23, ATP2A3, ATP2B1, ATP2B2, ATP2B4, ATP2C1, ATP2C2, ATP4B, ATP5F1A, ATP5F1B, ATP5F1C, ATP5F1D, ATP5IF1, ATP5MC2, ATP5ME, ATP5MG, ATP5MJ,
ATP5PB, ATP5PD, ATP5PF, ATP5PO, ATP6AP1, ATP6AP1L, ATP6AP2, ATP6V0A2, ATP6V0D1, ATP6V0D2, ATP6V0E1, ATP6V1A, ATP6V1B1, ATP6V1B2, ATP6V1C2, ATP6V1D, ATP6V1E1, ATP6V1F, ATP6V1G1, ATP6V1H, ATP7A, ATP7B, ATP8A1, ATP8B1, ATP8B3,
ATP8B4, ATP9A, ATP9B, ATPAF1, ATPAF2, ATR, ATRIP, ATRN, ATRNL1, ATRX, ATXN1, ATXN10, ATXN2, ATXN2L, ATXN3, ATXN3L, ATXN7, ATXN7L1, ATXN7L2, AUH, AUP1, AURKA, AURKAIP1, AURKB, AUTS2,
AVEN, AVL9, AVPI1, AVPR1B, AVPR2, AXDND1, AXIN1, AXIN2, AXL, AZGP1, AZI2, AZIN1, AZIN2, B2M, B3GALNT2, B3GALT5, B3GALT5-AS1, B3GAT1, B3GAT2, B3GLCT, B3GNT1, B3GNT5, B3GNT7, B3GNT9, B4DH84,
B4DNW2, B4DUG6, B4GALNT1, B4GALNT2, B4GALNT4, B4GALT1, B4GALT2, B4GALT3, B4GALT4, B4GALT6, B4GALT7, B5MC12, B7WPI5, B8ZZR3, B8ZZY5, B9A007, B9A019, B9D1, BAALC, BACE2, BACH1, BACH2, BAD, BAG1, BAG2,
BAG3, BAG4, BAG5, BAG6, BAHCC1, BAIAP2, BAIAP2L1, BAIAP2L2, BAIAP3, BAK1, BAMBI, BANF1, BANF2, BANK1, BAP1, BARD1, BARHL1, BARHL2, BATF2, BAX, BAZ1A, BAZ1B, BAZ2B, BBC3, BBLN,
BBOF1, BBOX1, BBS4, BBS5, BBS9, BBX, BCAM, BCAP29, BCAP31, BCAR1, BCAR3, BCAS3, BCAS4, BCAT1, BCAT2, BCCIP, BCDIN3D, BCHE, BCKDHA, BCKDHB, BCKDK, BCL10, BCL11A, BCL2, BCL2L1,
BCL2L11, BCL2L12, BCL2L13, BCL2L15, BCL2L2, BCL6, BCL7A, BCL7B, BCL7C, BCL9L, BCLAF1, BCLAF3, BCO2, BCORL1, BCS1L, BDH1, BDH2, BDKRB1, BDNF, BECN1, BEGAIN, BEND3, BEND5, BEND6, BEST3,
BET1L, BEX1, BEX2, BEX3, BEX4, BFAR, BFSP1, BGN, BHLHA9, BHLHE23, BICC1, BICD1, BICD2, BICDL2, BICRA, BICRAL, BID, BIN1, BIN3, BIRC2, BIRC3, BIRC5, BIRC7, BIRC8, BKGD,
BLACE, BLK, BLM, BLMH, BLNK, BLOC1S2, BLOC1S4, BLOC1S6, BLTP2, BLTP3A, BLTP3B, BLVRA, BLVRB, BLZF1, BMAL1, BMAL2, BMERB1, BMF, BMI1, BMP2K, BMP3, BMP6, BMPER, BMPR1A, BMPR1B,
BMX, BNC2, BNIP2, BNIP3, BNIP3L, BNIPL, BOC, BOD1, BOD1L1, BOLA1, BOLA2, BOLA3, BORA, BORCS5, BORCS6, BORCS7, BPHL, BPIFB3, BPIFB6, BPIFC, BPNT1, BPNT2, BPTF, BRAF, BRAP,
BRAT1, BRCA1, BRCA2, BRD3, BRD4, BRD7, BRD8, BRD9, BRF2, BRI3BP, BRIP1, BRIX1, BRME1, BRMS1, BROX, BRPF1, BRPF3, BRS3, BRSK1, BRWD1, BRWD3, BSCL2, BSDC1, BSN, BSPH1,
BST2, BSX, BTAF1, BTBD1, BTBD10, BTBD16, BTBD3, BTBD6, BTBD7, BTBD8, BTD, BTF3, BTF3L4, BTG1, BTG2, BTG3, BTK, BTN1A1, BTN2A1, BTN2A2, BTN3A2, BTN3A3, BTNL8, BTNL9, BTRC,
BUB1, BUB1B, BUB3, BUD13, BUD31, BYSL, BZW1, BZW2, C10orf120, C10orf55, C10orf62, C10orf67, C10orf71, C10orf88, C10orf90, C10orf95, C11orf24, C11ORF48, C11orf52, C11orf65, C11orf68, C11orf86, C11orf91, C11orf96, C12orf42,
C12orf43, C12orf57, C12orf60, C12orf76, C14orf119, C14orf39, C14orf93, C15orf32, C15orf40, C15orf62, C16orf46, C16orf54, C16orf78, C16orf86, C16orf89, C16orf96, C17orf58, C17orf75, C17orf78, C18orf32, C18orf54, C18orf63, C19orf12, C19orf18, C19orf25,
C19orf38, C19orf44, C19orf47, C19orf53, C1D, C1GALT1, C1GALT1C1, C1orf105, C1orf141, C1orf159, C1orf162, C1orf185, C1orf198, C1orf21, C1orf216, C1orf220, C1orf226, C1orf35, C1orf50, C1orf52, C1orf54, C1orf87, C1orf94, C1QA, C1QBP,
C1QL2, C1QTNF1, C1QTNF2, C1QTNF7, C1QTNF8, C1QTNF9, C1QTNF9B, C1RL, C20orf144, C20orf202, C20orf96, C21orf58, C21orf91, C22orf15, C2CD2, C2CD3, C2CD4A, C2CD4B, C2CD5, C2orf42, C2orf66, C2orf69, C2orf76, C2orf80, C3,
C3AR1, C3orf18, C3orf36, C3orf52, C3orf62, C3orf70, C4BPB, C4orf36, C5, C5orf15, C5orf22, C5orf24, C5orf34, C5orf46, C5orf52, C5orf58, C5orf63, C5orf67, C6, C6orf118, C6orf120, C6orf132, C6orf136, C6orf163, C6orf52,
C6orf58, C6orf62, C6orf89, C7, C7orf25, C7orf57, C8G, C8orf33, C8orf34, C8orf44, C8orf48, C8orf58, C8orf76, C8orf82, C9, C9J9V8, C9JKK2, C9JYP6, C9orf152, C9orf163, C9orf40, C9orf43, C9orf57, C9orf72, C9orf78,
CA1, CA11, CA12, CA13, CA14, CA2, CA3, CA4, CA5B, CA7, CAAP1, CAB39, CAB39L, CABCOCO1, CABIN1, CABP1, CABP5, CABP7, CABS1, CABYR, CACFD1, CACHD1, CACNA1C, CACNA1D, CACNA1E,
CACNA1G, CACNA1H, CACNA2D3, CACNA2D4, CACNB1, CACNB4, CACNG1, CACNG5, CACNG8, CACTIN, CACYBP, CAD, CADM1, CADM4, CAGE1, CALB2, CALCOCO1, CALCOCO2, CALCRL, CALD1, CALHM1, CALHM2, CALHM3, CALHM4, CALHM5,
CALHM6, CALM1, CALM2, CALML3, CALML4, CALML5, CALML6, CALN1, CALR, CALU, CALY, CAMK1, CAMK1D, CAMK1G, CAMK2A, CAMK2D, CAMK2G, CAMK4, CAMKK1, CAMKK2, CAMLG, CAMSAP1, CAMSAP2, CAMSAP3, CAMTA1,
CAND2, CANT1, CANX, CAP1, CAP2, CAPG, CAPN1, CAPN10, CAPN11, CAPN12, CAPN13, CAPN14, CAPN2, CAPN3, CAPN5, CAPN6, CAPN7, CAPN8, CAPN9, CAPNS1, CAPRIN1, CAPS2, CAPSL, CAPZA1, CAPZA2,
CAPZB, CARD10, CARD11, CARD14, CARD16, CARD19, CARD6, CARD8, CARD9, CARF, CARHSP1, CARM1, CARMIL1, CARMIL2, CARNMT1, CARNS1, CARS1, CARS2, CARTPT, CASC3, CASK, CASP1, CASP10, CASP16P, CASP2,
CASP3, CASP4, CASP5, CASP6, CASP7, CASP8, CASP9, CASS4, CAST, CAT, CATIP, CATSPER2, CATSPERB, CATSPERG, CATSPERQ, CATSPERT, CATSPERZ, CAV1, CAV2, CAVIN1, CAVIN2, CAVIN3, CBARP, CBFA2T2, CBFB,
CBL, CBLB, CBLC, CBLL1, CBLL2, CBR1, CBR3, CBR4, CBX1, CBX2, CBX3, CBX4, CBX5, CBX6, CBX7, CBX8, CC2D1A, CC2D1B, CCAR1, CCAR2, CCBE1, CCDC102A, CCDC102B, CCDC106, CCDC107,
CCDC110, CCDC112, CCDC116, CCDC117, CCDC12, CCDC120, CCDC121, CCDC122, CCDC124, CCDC125, CCDC127, CCDC13, CCDC134, CCDC138, CCDC14, CCDC140, CCDC141, CCDC144A, CCDC144NL, CCDC146, CCDC148, CCDC149, CCDC15, CCDC150, CCDC152,
CCDC154, CCDC157, CCDC158, CCDC159, CCDC160, CCDC167, CCDC17, CCDC170, CCDC171, CCDC172, CCDC174, CCDC175, CCDC178, CCDC18, CCDC180, CCDC182, CCDC184, CCDC185, CCDC186, CCDC190, CCDC191, CCDC198, CCDC25, CCDC27, CCDC28A,
CCDC28B, CCDC30, CCDC34, CCDC38, CCDC39, CCDC40, CCDC42, CCDC43, CCDC47, CCDC50, CCDC51, CCDC57, CCDC59, CCDC6, CCDC61, CCDC63, CCDC66, CCDC68, CCDC69, CCDC7, CCDC71, CCDC73, CCDC77, CCDC78, CCDC8,
CCDC81, CCDC82, CCDC83, CCDC85A, CCDC85B, CCDC85C, CCDC86, CCDC87, CCDC88B, CCDC88C, CCDC89, CCDC9, CCDC90B, CCDC91, CCDC93, CCDC97, CCDC9B, CCIN, CCK, CCKAR, CCKBR, CCL14, CCL17, CCL2, CCL23,
CCL25, CCL4, CCM2, CCN1, CCN2, CCN4, CCN5, CCNB1, CCNB2, CCNB3, CCNC, CCNDBP1, CCNE1, CCNE2, CCNG1, CCNG2, CCNH, CCNI, CCNI2, CCNJ, CCNJL, CCNL1, CCNL2, CCNP, CCNQ,
CCNT1, CCNT2, CCNY, CCNYL1, CCP110, CCR10, CCR2, CCR4, CCR6, CCR7, CCR9, CCRL2, CCS, CCSER1, CCSER2, CCT2, CCT3, CCT4, CCT5, CCT6A, CCT6B, CCT7, CCT8, CCT8L2, CCZ1B,
CD109, CD14, CD151, CD164, CD1B, CD200, CD209, CD226, CD244, CD247, CD274, CD276, CD2AP, CD2BP2, CD300A, CD300E, CD300LD, CD300LD-AS1, CD300LF, CD300LG, CD33, CD34, CD36, CD3G, CD40,
CD44, CD46, CD47, CD53, CD55, CD59, CD68, CD69, CD74, CD79A, CD79B, CD81, CD82, CD83, CD86, CD8B, CD99, CD99L2, CDAN1, CDC123, CDC14A, CDC14B, CDC16, CDC20, CDC20B,
CDC23, CDC25A, CDC25B, CDC25C, CDC27, CDC34, CDC37, CDC42, CDC42BPG, CDC42EP1, CDC42EP2, CDC42EP3, CDC42EP4, CDC42SE1, CDC42SE2, CDC45, CDC50A, CDC5L, CDC6, CDC7, CDC73, CDCA2, CDCA5, CDCA7, CDCA7L,
CDCA8, CDCP1, CDH1, CDH11, CDH12, CDH18, CDH2, CDH20, CDH23, CDH26, CDH3, CDH4, CDH5, CDH6, CDH7, CDH8, CDH9, CDHR1, CDHR4, CDHR5, CDIN1, CDIP1, CDK1, CDK11A, CDK12,
CDK16, CDK17, CDK18, CDK19, CDK20, CDK2AP1, CDK4, CDK5, CDK5RAP2, CDK5RAP3, CDK6, CDK7, CDK9, CDKAL1, CDKL1, CDKL2, CDKL3, CDKL4, CDKL5, CDKN1A, CDKN1B, CDKN1C, CDKN2A, CDKN2AIP, CDKN2B,
CDKN2C, CDKN2D, CDKN3, CDNF, CDON, CDPF1, CDR2, CDR2L, CDRT4, CDS1, CDS2, CDT1, CDV3, CDYL, CDYL2, CEACAM16, CEACAM18, CEACAM19, CEACAM21, CEACAM4, CEACAM6, CEACAM7, CEBPB, CEBPZ, CECR2,
CELF1, CELF2, CELF3, CELF4, CELF5, CELSR2, CELSR3, CEMIP2, CEMP1, CENATAC, CEND1, CENPA, CENPBD1P, CENPE, CENPF, CENPI, CENPL, CENPM, CENPP, CENPT, CENPU, CENPV, CEP104, CEP112, CEP120,
CEP126, CEP128, CEP15, CEP152, CEP162, CEP164, CEP170, CEP170B, CEP192, CEP20, CEP290, CEP295, CEP350, CEP44, CEP55, CEP57, CEP57L1, CEP68, CEP70, CEP72, CEP76, CEP78, CEP83, CEP85, CEP85L,
CEP89, CEP97, CERKL, CERS2, CERS3, CERS4, CERS5, CERT1, CES1, CES2, CES3, CES4A, CES5A, CETN1, CETN2, CETN3, CFAP107, CFAP119, CFAP126, CFAP141, CFAP144, CFAP144P1, CFAP157, CFAP161, CFAP20,
CFAP206, CFAP210, CFAP221, CFAP251, CFAP263, CFAP299, CFAP300, CFAP36, CFAP410, CFAP418, CFAP45, CFAP46, CFAP47, CFAP52, CFAP53, CFAP54, CFAP57, CFAP61, CFAP65, CFAP68, CFAP70, CFAP77, CFAP90, CFAP95, CFAP96,
CFAP97, CFAP97D1, CFB, CFDP1, CFH, CFHR1, CFHR5, CFI, CFL1, CFLAR, CFTR, CGAS, CGGBP1, CGN, CGNL1, CGREF1, CGRRF1, CHAC1, CHADL, CHAF1B, CHAMP1, CHCHD1, CHCHD2, CHCHD3, CHCHD4,
CHCHD5, CHCHD6, CHD1, CHD1L, CHD2, CHD3, CHD4, CHD5, CHD9, CHDH, CHEK2, CHERP, CHI3L2, CHIA, CHIC1, CHIC2, CHID1, CHIT1, CHKA, CHL1, CHLSN, CHM, CHML, CHMP1A, CHMP2A,
CHMP4B, CHMP4C, CHMP5, CHMP6, CHMP7, CHN2, CHODL, CHORDC1, CHP1, CHP2, CHPF, CHPF2, CHPT1, CHRD, CHRDL2, CHRM2, CHRM3, CHRNA1, CHRNA10, CHRNA4, CHRNA5, CHRNA7, CHRNB1, CHST10, CHST11,
CHST12, CHST15, CHST2, CHST3, CHST5, CHST7, CHST8, CHST9, CHSY1, CHTF8, CHTOP, CHUK, CHURC1-FNTB, CIAO1, CIAO2A, CIAO2B, CIAO3, CIAPIN1, CIART, CIB1, CIB2, CIB3, CIB4, CIBAR1, CIC,
CIDEC, CILK1, CIMAP1A, CIMAP1D, CIMAP2, CIMAP3, CIMIP2A, CIMIP6, CIP2A, CIPC, CIROZ, CISD1, CISD2, CISD3, CISH, CIT, CITED2, CITED4, CIZ1, CKAP2, CKAP2L, CKAP4, CKAP5, CKMT1B, CKS2,
CLASP1, CLASRP, CLBA1, CLCA2, CLCA4, CLCC1, CLCF1, CLCN2, CLCN3, CLCN4, CLCN6, CLCN7, CLDN1, CLDN10, CLDN11, CLDN12, CLDN15, CLDN18, CLDN3, CLDN4, CLDN5, CLDN6, CLDN7, CLDN8, CLDN9,
CLDND1, CLDND2, CLEC12A, CLEC16A, CLEC18A, CLEC18B, CLEC18C, CLEC1A, CLEC2B, CLEC2D, CLEC3A, CLEC3B, CLEC4C, CLEC4D, CLEC4E, CLEC4M, CLEC7A, CLGN, CLIC3, CLIC4, CLIC6, CLINT1, CLIP1, CLIP2, CLIP3,
CLIP4, CLK1, CLK2, CLK3, CLK4, CLMN, CLMP, CLN5, CLN6, CLNK, CLNS1A, CLOCK, CLP1, CLPB, CLPS, CLPSL2, CLPX, CLRN1, CLRN2, CLRN3, CLSTN1, CLSTN2, CLSTN3, CLTA, CLTB,
CLTC, CLU, CLUH, CLUL1, CLVS1, CLVS2, CLXN, CLYBL, CMAS, CMBL, CMC1, CMC2, CMC4, CMKLR2, CMPK1, CMPK2, CMSS1, CMTM1, CMTM2, CMTM4, CMTM6, CMTM8, CMTR1, CMTR2, CMYA5,
CNBD1, CNBD2, CNBP, CNDP1, CNDP2, CNGA2, CNIH1, CNIH2, CNKSR1, CNKSR2, CNKSR3, CNN1, CNN2, CNN3, CNNM1, CNNM3, CNNM4, CNOT1, CNOT10, CNOT12, CNOT2, CNOT3, CNOT4, CNOT8, CNOT9,
CNP, CNPY1, CNPY2, CNPY3, CNPY4, CNR1, CNR2, CNRIP1, CNST, CNTD1, CNTF, CNTLN, CNTN2, CNTN4, CNTN5, CNTN6, CNTNAP1, CNTNAP3, CNTRL, CNTROB, COA1, COA3, COA4, COA5, COA6,
COA7, COASY, COBL, COBLL1, COG1, COG3, COG4, COG5, COG6, COG7, COG8, COL10A1, COL11A1, COL12A1, COL13A1, COL15A1, COL16A1, COL17A1, COL18A1, COL19A1, COL1A1, COL1A2, COL20A1, COL21A1, COL22A1,
COL23A1, COL24A1, COL25A1, COL3A1, COL4A1, COL4A2, COL5A1, COL5A3, COL6A1, COL6A2, COL6A6, COL7A1, COL9A3, COLCA1, COLEC10, COLEC11, COLGALT1, COLGALT2, COMMD1, COMMD10, COMMD2, COMMD3, COMMD8, COMT, COMTD1,
COPA, COPB1, COPB2, COPE, COPG1, COPRS, COPS2, COPS3, COPS4, COPS5, COPS6, COPS7A, COPS7B, COPZ1, COPZ2, COQ10B, COQ3, COQ4, COQ5, COQ6, COQ7, COQ8A, COQ8B, COQ9, CORO1A,
CORO1B, CORO1C, CORO2A, CORO2B, CORO7-PAM16, COX10, COX11, COX14, COX15, COX16, COX17, COX18, COX20, COX4I1, COX5A, COX5B, COX6A1, COX6A1P2, COX6B1, COX6C, COX7C, COX8A, COXFA4L3, CP, CPA1,
CPA3, CPA4, CPA5, CPAMD8, CPB2, CPD, CPEB1, CPEB4, CPLANE1, CPLANE2, CPLX4, CPN1, CPN2, CPNE2, CPNE3, CPNE5, CPNE6, CPNE7, CPNE8, CPOX, CPSF2, CPSF3, CPSF4, CPSF4L, CPSF6,
CPSF7, CPT1A, CPT1B, CPT2, CR1, CRABP1, CRABP2, CRACD, CRACDL, CRACR2A, CRACR2B, CRADD, CRAMP1, CRAT, CRB3, CRBN, CRCP, CREB1, CREB3L1, CREB3L2, CREB3L3, CREB3L4, CREBBP, CREBL2, CRELD1,
CRELD2, CREM, CRH, CRHBP, CRHR2, CRIP1, CRIP2, CRIP3, CRISP1, CRISPLD1, CRISPLD2, CRLF1, CRLF3, CRMP1, CROT, CRP, CRPPA, CRTAC1, CRTAM, CRTAP, CRTC1, CRTC2, CRTC3, CRX, CRY1,
CRY2, CRYAB, CRYBA2, CRYBB3, CRYBG1, CRYBG2, CRYGN, CRYM, CRYZ, CRYZL1, CS, CSAD, CSDC2, CSDE1, CSE1L, CSF1R, CSF2RB, CSF3, CSF3R, CSGALNACT2, CSK, CSKMT, CSMD2, CSMD3, CSN2,
CSN3, CSNK1A1, CSNK1D, CSNK1E, CSNK1G1, CSNK1G3, CSNK2A1, CSPG4, CSRNP2, CSRNP3, CSRP1, CSRP2, CST1, CST2, CST3, CST4, CST9, CSTA, CSTF1, CSTF2, CSTF3, CSTPP1, CT62, CT83, CTAGE1,
CTAGE4, CTAGE8, CTBP1, CTBP2, CTBS, CTCF, CTDNEP1, CTDP1, CTDSP2, CTDSPL, CTDSPL2, CTF1, CTHRC1, CTIF, CTNNA1, CTNNA2, CTNNA3, CTNNB1, CTNNBIP1, CTNNBL1, CTNND1, CTNND2, CTPS1, CTPS2, CTRL,
CTSA, CTSB, CTSC, CTSD, CTSF, CTSH, CTSK, CTSV, CTSZ, CTTN, CTTNBP2, CTTNBP2NL, CTU2, CTXN1, CTXN2, CUEDC1, CUEDC2, CUL1, CUL2, CUL3, CUL4B, CUL5, CUL7, CUL9, CUTC,
CUX2, CWC22, CWC25, CWC27, CWF19L1, CWF19L2, CWH43, CX3CL1, CX3CR1, CXADR, CXCL10, CXCL11, CXCL12, CXCL13, CXCL14, CXCL16, CXCL9, CXCR1, CXCR5, CXorf38, CXorf58, CXXC1, CXXC5, CYB561, CYB5A,
CYB5B, CYB5D1, CYB5R1, CYB5R2, CYB5R3, CYB5R4, CYBC1, CYBRD1, CYC1, CYCS, CYFIP2, CYGB, CYLC1, CYLD, CYP1A1, CYP1B1, CYP20A1, CYP24A1, CYP26B1, CYP27A1, CYP2A13, CYP2A7, CYP2B6, CYP2D6, CYP2E1,
CYP2R1, CYP2S1, CYP2U1, CYP39A1, CYP46A1, CYP4F11, CYP4F2, CYP4V2, CYP4Z1, CYP7B1, CYREN, CYRIA, CYRIB, CYSLTR2, CYSRT1, CYTH1, CYTH2, CYTH3, CYTIP, CYYR1, CZIB, D3DNK7, DAAM1, DAAM2, DAB1,
DAB2, DACH1, DACH2, DACT1, DACT2, DAD1, DAG1, DALRD3, DAND5, DAO, DAP, DAP3, DAPK1, DAPK3, DAPL1, DAPP1, DARS1, DARS2, DAW1, DAZAP1, DBF4, DBI, DBN1, DBNDD1, DBNL,
DBP, DBR1, DBT, DBX1, DCAF1, DCAF11, DCAF12, DCAF12L1, DCAF12L2, DCAF13, DCAF4, DCAF4L2, DCAF5, DCAF7, DCAF8, DCAF8L1, DCBLD2, DCC, DCDC1, DCDC2, DCDC2C, DCHS1, DCHS2, DCK, DCLK1,
DCLK3, DCLRE1A, DCN, DCP1B, DCP2, DCPH1, DCPS, DCST1, DCTN1, DCTN2, DCTN3, DCTN4, DCTN5, DCTN6, DCTPP1, DCUN1D1, DCUN1D2, DCUN1D3, DCUN1D4, DCUN1D5, DCXR, DDA1, DDAH1, DDB1, DDB2,
DDC, DDHD2, DDI2, DDIAS, DDIT4, DDIT4L, DDO, DDOST, DDRGK1, DDT, DDX1, DDX10, DDX17, DDX18, DDX19A, DDX19B, DDX20, DDX21, DDX23, DDX24, DDX25, DDX27, DDX28, DDX39A, DDX3X,
DDX3Y, DDX4, DDX41, DDX42, DDX43, DDX46, DDX47, DDX49, DDX5, DDX50, DDX52, DDX53, DDX54, DDX55, DDX56, DDX59, DDX6, DDX60, DDX60L, DEAF1, DECR1, DEDD2, DEF6, DEF8, DEFB104B,
DEFB114, DEFB115, DEFB118, DEFB121, DEFB124, DEFB129, DEFB133, DEFB134, DEGS1, DEK, DELE1, DEMA1, DENND1B, DENND1C, DENND2A, DENND2B, DENND2C, DENND2D, DENND4B, DENND4C, DENND5A, DENND5B, DENND6B, DENR, DEPDC1B,
DEPDC4, DEPDC7, DEPTOR, DERL1, DERL2, DERL3, DESI1, DEUP1, DEXI, DFFA, DFFB, DGAT1, DGAT2, DGCR6, DGCR6L, DGCR8, DGKA, DGKD, DGKH, DGKQ, DGLUCY, DGUOK, DHAS1, DHCR7, DHDDS,
DHFR, DHFR2, DHH, DHODH, DHPS, DHRS1, DHRS11, DHRS12, DHRS3, DHRS7, DHRS7B, DHRS7C, DHRS9, DHTKD1, DHX15, DHX29, DHX30, DHX32, DHX34, DHX36, DHX37, DHX38, DHX57, DHX58, DHX8,
DHX9, DIABLO, DIAPH1, DIAPH2, DIAPH3, DICER1, DIDO1, DIMT1, DIP2A, DIP2B, DIP2C, DIP2C-AS1, DIPK1A, DIPK2A, DIPK2B, DIRAS1, DIRAS2, DIRAS3, DIS3, DIS3L, DIS3L2, DISC1, DISP3, DKC1, DKFZP666M039,
DKFZP779J2370, DKK1, DKK2, DKK3, DLAT, DLD, DLEC1, DLEU1, DLG1, DLGAP1, DLGAP2, DLGAP4, DLL3, DLL4, DLX1, DLX2, DLX3, DLX5, DLX6, DMAC1, DMAC2, DMAC2L, DMAP1, DMBX1, DMD,
DMP1, DMRT2, DMRTA1, DMRTA2, DMRTB1, DMTF1, DMTN, DMXL1, DMXL2, DNA2, DNAAF1, DNAAF10, DNAAF11, DNAAF2, DNAH1, DNAH10, DNAH14, DNAH17, DNAH3, DNAH5, DNAH6, DNAH8, DNAH9, DNAI3, DNAI4,
DNAI7, DNAJA1, DNAJA2, DNAJA3, DNAJA4, DNAJB1, DNAJB11, DNAJB12, DNAJB14, DNAJB2, DNAJB4, DNAJB5, DNAJB6, DNAJB7, DNAJB9, DNAJC1, DNAJC10, DNAJC12, DNAJC13, DNAJC14, DNAJC16, DNAJC17, DNAJC18, DNAJC19, DNAJC2,
DNAJC21, DNAJC24, DNAJC27, DNAJC28, DNAJC3, DNAJC4, DNAJC5, DNAJC6, DNAJC7, DNAJC8, DNAJC9, DNASE1L3, DNASE2, DNHD1, DNM1, DNM1L, DNM2, DNMBP, DNMT1, DNMT3A, DNMT3B, DNMT3L, DNPEP, DNPH1, DNTTIP1,
DOCK1, DOCK11, DOCK2, DOCK3, DOCK6, DOCK7, DOCK8, DOCK8-AS1, DOCK9, DOHH, DOK1, DOK4, DOK6, DOK7, DOLPP1, DOP1A, DOP1B, DPAGT1, DPCD, DPEP2, DPF2, DPH2, DPH5, DPH6, DPH7,
DPM1, DPM3, DPP10, DPP6, DPP7, DPP8, DPP9, DPPA2, DPPA4, DPPA5, DPY19L3, DPY19L4, DPY30, DPYSL2, DPYSL3, DPYSL4, DQX1, DR1, DRAM1, DRAM2, DRAP1, DRAXIN, DRC10, DRC11, DRC12,
DRC2, DRC4, DRC5, DRC7, DRC8, DRC9, DRD1, DRG1, DRG2, DRICH1, DRP2, DSC2, DSCAML1, DSCC1, DSCR8, DSG1, DSG2, DSG3, DSN1, DSP, DSPP, DST, DSTN, DSTYK, DTD2,
DTHD1, DTL, DTNB, DTNBP1, DTWD1, DTWD2, DTX1, DTX3L, DTYMK, DUOXA1, DUOXA2, DUS1L, DUS2, DUS3L, DUS4L, DUSP1, DUSP10, DUSP12, DUSP14, DUSP16, DUSP18, DUSP22, DUSP23, DUSP26, DUSP28,
DUSP6, DUSP8, DUT, DUXB, DVL1, DVL2, DVL3, DYDC1, DYM, DYNAP, DYNC1H1, DYNC1I1, DYNC1I2, DYNC1LI1, DYNC2H1, DYNC2I1, DYNC2I2, DYNLRB1, DYNLRB2, DYNLT2, DYNLT2B, DYNLT3, DYNLT5, DYRK1A, DYRK1B,
DYRK2, DYRK4, DZANK1, DZIP1, DZIP1L, DZIP3, E2F1, E2F4, E7EN36, E7ENT1, E7ENX8, E7EP86, E7EPV4, E9PJI5, EAF2, EAPP, EARS2, EBAG9, EBF2, EBI3, EBNA1BP2, EBPL, ECD, ECE1, ECE2,
ECH1, ECHDC1, ECHDC3, ECHS1, ECI1, ECI2, ECM1, ECM2, ECPAS, ECSIT, ECT2L, EDA, EDA2R, EDAR, EDARADD, EDC3, EDC4, EDDM3B, EDEM1, EDEM2, EDEM3, EDF1, EDIL3, EDN1, EDN3
